# dorsal/ventral pattern formation

Organism: Macaca mulatta
Source: Gene Ontology annotations
Aspect: biological process
Evidence codes: IBA biological aspect of ancestor; IEA electronic annotation

The regionalization process in which the areas along the dorsal/ventral axis are established that will lead to differences in cell differentiation. The dorsal/ventral axis is defined by a line that runs orthogonal to both the anterior/posterior and left/right axes. The dorsal end is defined by the upper or back side of an organism. The ventral end is defined by the lower or front side of an organism.

Genes annotated directly (2):
- NOG (noggin): involved in, IBA; IEA
- CHRD (chordin): involved in, IBA; IEA

Genes annotated directly: involved in, IBA (8):
ACVR1, ACVRL1, BMP1, BMPR1A, BMPR1B, FGF8, TLL1, TLL2

Further genes annotated to more specific terms (12):
FOXN4 GREM2 DLL4 CER1 SMAD6 SIX3 GREM1 SMO SFRP1 SMAD2 ASCL1 AIDA

Identifier: GO:0009953
Synonyms: dorsal-ventral pattern formation; dorsoventral pattern formation
Parent terms: is a regionalization
Child terms with annotated genes: dorsal/ventral axis specification (3); spinal cord dorsal/ventral patterning (5); forebrain dorsal/ventral pattern formation (1); determination of dorsal/ventral asymmetry (4); determination of dorsal identity (3); determination of ventral identity (1)
